Organism: Sus scrofa
Source: Gene Ontology annotations
Aspect: biological process
Evidence codes: IEA electronic annotation; IMP mutant phenotype

Genes annotated directly (1):
- TRPV4 (transient receptor potential cation channel subfamily V member 4): involved in, IMP (occurs in choroid plexus epithelial cell; has input UniProtKB:K9J6H8) PMID:25681460

Genes annotated directly: involved in, IEA (13):
B3GAT3, CEP131, CEP290, ICE1, KIF20B, OAZ2, OAZ3, PCM1, PDCD10, PLK3, RIPOR1, TPR, ZFAND1

Further genes annotated to more specific terms (31):
- AKAP5 (A-kinase anchoring protein 5)
- BAG3 (BAG cochaperone 3)
- CDH1 (cadherin 1)
- CHP2 (calcineurin like EF-hand protein 2)
- DMAP1 (DNA methyltransferase 1 associated protein 1)
- EMD (emerin)
- EP300 (E1A binding protein p300)
- FAM170A (family with sequence similarity 170 member A)
- GAS6 (growth arrest specific 6)
- HCLS1 (hematopoietic cell-specific Lyn substrate 1)
- HDAC3 (histone deacetylase 3)
- HYAL2 (hyaluronidase 2)
- IPO5 (importin 5)
- JUP (junction plakoglobin)
- LEP (leptin)
- MAVS (mitochondrial antiviral signaling protein)
- MLLT6 (MLLT6, PHD finger containing)
- PIK3R1 (phosphoinositide-3-kinase regulatory subunit 1)
- PIK3R2 (phosphoinositide-3-kinase regulatory subunit 2)
- PRP4K (pre-mRNA processing factor kinase PRP4K)
- PTPN22 (protein tyrosine phosphatase non-receptor type 22)
- RAN (RAN, member RAS oncogene family)
- RAPGEF3 (Rap guanine nucleotide exchange factor 3)
- SIRT6 (sirtuin 6)
- TARDBP (TAR DNA binding protein)
- TGFB1 (transforming growth factor beta 1)
- TRIM28 (tripartite motif containing 28)
- UBR5 (ubiquitin protein ligase E3 component n-recognin 5)
- XPO4 (exportin 4)
- ZDHHC18 (zinc finger DHHC-type palmitoyltransferase 18)
- ZPR1 (ZPR1 zinc finger)

GO term: positive regulation of intracellular protein transport
Any process that activates or increases the frequency, rate or extent of the directed movement of proteins within cells.
Identifier: GO:0090316
Parent terms: is a positive regulation of intracellular transport; is a regulation of intracellular protein transport; is a positive regulation of protein transport
Regulates: positively regulates intracellular protein transport
Child terms with annotated genes: positive regulation of protein import into nucleus (22); positive regulation of protein export from nucleus (9); positive regulation of endosome to plasma membrane protein transport (1)
